Organism: Candida tropicalis MYA-3404
Source: Gene Ontology annotations
Aspect: biological process
Evidence codes: IEA electronic annotation

Genes annotated directly (2):
- CTRG_04985 (MFS transporter): acts upstream of or within, IEA
- SSA2 (Hsp70 family chaperone): acts upstream of or within, IEA

Further genes annotated to more specific terms (11):
CTRG_00868 CTRG_00870 CTRG_00874 CTRG_00918 CTRG_01908 CTRG_06212 CTRG_06213 CTRG_06219 HST6 OPT1 OPT7

GO term: peptide transport
The directed movement of peptides, compounds of two or more amino acids where the alpha carboxyl group of one is bound to the alpha amino group of another, into, out of or within a cell, or between cells, by means of some agent such as a transporter or pore.
Identifier: GO:0015833
Parent terms: is a transport
Child terms with annotated genes: peptide secretion (1); oligopeptide transport (10)
